Organism: Homo sapiens
Source: Enrichr library Elsevier Pathway Collection
Set type: genes taking part in a curated pathway
Resource: http://www.transgene.ru/disease-pathways/

Genes (29):
P2RX7 AKT1 IGHD CASP1 TLR4 IL6 KRAS TIRAP TRAF6 IL18 NFKBIA MYD88 AGER IRAK4 TICAM1 IKBKG TNF IKBKB CHUK PDPK1 HMGB1 AICDA IL33 IL1B TICAM2
MAP3K7 MVK IRAK1 PMVK

Gene set: Mevalonate Kinase Deficiency
